8-OH-Dpat CTD 00007178
Homo sapiens, Enrichr library DSigDB

Set type: genes related to a drug: targets, kinase assay hits, perturbation signatures and literature links
Resource: http://tanlab.ucdenver.edu/DSigDB/DSigDBv1.0/

Genes (17):
- AKT1 (AKT serine/threonine kinase 1)
- CXCL8 (C-X-C motif chemokine ligand 8)
- EHMT2 (euchromatic histone lysine methyltransferase 2)
- HTR1A (5-hydroxytryptamine receptor 1A)
- HTR1B (5-hydroxytryptamine receptor 1B)
- HTR1D (5-hydroxytryptamine receptor 1D)
- HTR1E (5-hydroxytryptamine receptor 1E)
- HTR1F (5-hydroxytryptamine receptor 1F)
- HTR2A (5-hydroxytryptamine receptor 2A)
- HTR2B (5-hydroxytryptamine receptor 2B)
- HTR2C (5-hydroxytryptamine receptor 2C)
- HTR5A (5-hydroxytryptamine receptor 5A)
- HTR7 (5-hydroxytryptamine receptor 7)
- IL12B (interleukin 12B)
- IL1B (interleukin 1 beta)
- IL6 (interleukin 6)
- TNF (tumor necrosis factor)
